Gene set: carboxylic ester hydrolase activity (GO:0052689)
Species: Caenorhabditis elegans
Database: WormEnrichr library Coexpression Predicted GO Molecular Function 2018
Set type: genes predicted for the term from their co-expression with genes already linked to it

Genes (140):
- abt-2 (ABC transporter domain-containing protein)
- acl-12 (Putative 1-acyl-sn-glycerol-3-phosphate acyltransferase acl-12)
- acox-1.4 (Acyl-coenzyme A oxidase acox-1.4)
- acox-1.6 (Acyl-coenzyme A oxidase)
- acox-3 (Acyl-coenzyme A oxidase acox-3)
- alh-11 (Aldehyde dehydrogenase domain-containing protein)
- alh-12 (Aldehyde dehydrogenase domain-containing protein)
- alh-4 (Aldehyde dehydrogenase)
- asm-2 (Sphingomyelin phosphodiesterase 2)
- asp-4 (Aspartic protease 4)
- asp-5 (Peptidase A1 domain-containing protein)
- avr-15 (Ig-like domain-containing protein;Neurotransmitter-gated ion-channel transmembrane domain-containing protein)
- B0303.11 (Solute carrier family 12 protein B0303.11)
- B0395.3 (Choline/carnitine acyltransferase domain-containing protein)
- bcmo-2 (Beta,beta-carotene 9',10'-oxygenase)
- best-21 (Bestrophin homolog)
- best-5 (Bestrophin homolog 5)
- C26B9.5 (Serine protease K12H4.7)
- C27A7.5 (ANK_REP_REGION domain-containing protein;asparaginase)
- catp-3 (Cation-transporting P-type ATPase N-terminal domain-containing protein)
- ceeh-1 (Epoxide hydrolase 1)
- ceeh-2 (Epoxide hydrolase 2)
- cest-1.1 (Carboxylic ester hydrolase)
- cest-26 (Carboxylic ester hydrolase)
- comt-4 (O-methyltransferase)
- cpr-6 (Cathepsin B-like cysteine proteinase 6)
- cpt-3 (Choline/carnitine acyltransferase domain-containing protein)
- ctl-1 (Catalase-2)
- ctl-2 (Peroxisomal catalase 1)
- ctsa-1.1 (Serine carboxypeptidase ctsa-1.1)
- cyp-33C3 (CYtochrome P450 family)
- cyp-33C7 (CYtochrome P450 family)
- cyp-33C9 (CYtochrome P450 family)
- cyp-33E2 (CYtochrome P450 family)
- cyp-33E3 (CYtochrome P450 family)
- cyp-34A2 (CYtochrome P450 family)
- cyp-34A5 (CYtochrome P450 family)
- cyp-34A8 (CYtochrome P450 family)
- cyp-34A9 (CYtochrome P450 family)
- D2030.2 (ATP-dependent Clp protease ATP-binding subunit clpX-like, mitochondrial)
- dach-1 (CYtochrome P450 family)
- daf-22 (Non-specific lipid-transfer protein-like 2)
- dhs-3 (Protein dhs-3)
- emb-8 (NADPH--cytochrome P450 reductase)
- endu-1 (Endoribonuclease endu-1)
- eppl-1 (Ethanolamine-phosphate phospho-lyase homolog 1)
- exc-15 (NADP-dependent oxidoreductase domain-containing protein)
- F11F1.1 (DUF148 domain-containing protein;SXP/RAL-2 family protein Ani s 5-like cation-binding domain-containing protein)
- F25E2.3 (Acyl-CoA thioesterase II)
- F32H5.1 (Peptidase C1A papain C-terminal domain-containing protein)
- F35C8.5 (Cholesterol 25-hydroxylase-like protein)
- F35F10.1 (PAW domain-containing protein)
- F56F10.1 (Putative serine protease F56F10.1)
- fard-1 (Fatty acyl-CoA reductase)
- fat-2 (Delta(12) fatty acid desaturase fat-2;Fatty acid desaturase)
- fat-4 (Delta(5) fatty acid desaturase fat-4)
- fat-5 (Delta(9)-fatty-acid desaturase fat-5)
- fat-6 (Delta(9)-fatty-acid desaturase fat-6)
- fshr-1 (G-protein coupled receptors family 1 profile domain-containing protein)
- ftn-1 (Ferritin)
- fut-1 (Alpha-(1,3)-fucosyltransferase fut-1)
- gba-1 (Putative glucosylceramidase 1)
- gba-4 (Putative glucosylceramidase 4)
- gcp-2.1 (Glutamate carboxypeptidase 2 homolog)
- gcst-1 (Aminomethyltransferase)
- gem-1 (MFS domain-containing protein)
- ges-1 (Gut esterase 1)
- glc-1 (Glutamate-gated chloride channel alpha)
- gldc-1 (Glycine cleavage system P protein)
- glna-1 (glutaminase)
- gob-1 (Trehalose-phosphatase)
- gpdh-2 (Glycerol-3-phosphate dehydrogenase;putative glycerol-3-phosphate dehydrogenase 2)
- gstk-1 (Glutathione S-transferase kappa 1)
- hgo-1 (Homogentisate 1,2-dioxygenase)
- hizr-1 (High zinc activated nuclear receptor protein)
- hmit-1.3 (Proton myo-inositol cotransporter hmit-1.3)
- ipgm-1 (2,3-bisphosphoglycerate-independent phosphoglycerate mutase)
- itr-1 (Inositol 1,4,5-trisphosphate receptor itr-1)
- jun-1 (BZIP domain-containing protein;Transcription factor jun-1)
- K07E3.4 (formate--tetrahydrofolate ligase)
- kcc-2 (K+/Cl-Cotransporter)
- kgb-2 (Stress-activated protein kinase JNK)
- klo-1 (Glycoside hydrolase family 1 protein)
- klo-2 (Glycoside hydrolase family 1 protein)
- lgmn-1 (legumain)
- lipl-4 (Lipase lipl-4)
- lipl-5 (Lipase lipl-5)
- mak-1 (MAP kinase-activated protein kinase mak-1)
- mop-25.1 (Mo25 family protein)
- mrp-3 (ABC transmembrane type-1 domain-containing protein)
- nhr-8 (Nuclear hormone receptor family member nhr-8)
- nhx-4 (Sodium/hydrogen exchanger)
- npr-28 (G-protein coupled receptors family 1 profile domain-containing protein)
- oatr-1 (putative ornithine aminotransferase, mitochondrial)
- obr-1 (Oxysterol-binding protein)
- pbo-4 (Na(+)/H(+) exchanger protein 7)
- pck-2 (Phosphoenolpyruvate carboxykinase)
- pept-3 (Peptide transporter 3)
- pgp-11 (P-GlycoProtein related)
- pgp-3 (Multidrug resistance protein pgp-3)
- prk-1 (Serine/threonine-protein kinase 1)
- pyk-2 (Pyruvate kinase)
- R07E3.1 (Papain family cysteine protease;Pept_C1 domain-containing protein)
- R08F11.1 (Glycosyl-hydrolase family 116 catalytic region domain-containing protein;Non-lysosomal glucosylceramidase)
- R09F10.1 (Papain family cysteine protease)
- R11F4.1 (putative glycerol kinase)
- sek-4 (mitogen-activated protein kinase kinase)
- sma-10 (Leucine-rich repeats and immunoglobulin-like domains protein sma-10)
- smf-3 (NRAMP-like transporter smf-3)
- spl-3 (sphinganine-1-phosphate aldolase)
- srp-6 (Serpin domain-containing protein)
- sulp-2 (STAS domain-containing protein)
- sulp-8 (STAS domain-containing protein)
- swt-1 (Sugar transporter SWEET1)
- swt-6 (Sugar transporter SWEET)
- T19D12.5 (non-specific serine/threonine protein kinase)
- tps-2 (Alpha,alpha-trehalose-phosphate synthase;Trehalose-6-phosphate phosphatase C-terminal domain-containing protein)
- txt-11 (PAW domain-containing protein)
- ugt-12 (glucuronosyltransferase)
- ugt-2 (glucuronosyltransferase)
- ugt-41 (glucuronosyltransferase)
- ugt-58 (Putative UDP-glucuronosyltransferase ugt-58)
- ugt-6 (UDP-glucuronosyltransferase)
- vglu-2 (Major facilitator superfamily (MFS) profile domain-containing protein)
- vglu-3 (putative vesicular glutamate transporter vglu-3)
- W02B12.1 (Lipase_GDSL domain-containing protein)
- Y105C5A.24 (Protein kinase domain-containing protein)
- Y32F6A.5 (Retinoid-inducible serine carboxypeptidase)
- Y40H7A.10 (Cathepsin L-like proteinase)
- Y47G6A.5 (Tyrosine-protein kinase)
- Y4C6B.2 (Amino acid transporter transmembrane domain-containing protein)
- Y51B9A.9 (Protein kinase domain-containing protein)
- Y70G10A.3 (Solute carrier organic anion transporter family member)
- Y7A5A.1 (Delta(24)-sterol reductase)
- Y92H12A.2 (E3 ubiquitin-protein ligase;HECT-type E3 ubiquitin transferase)
- Y9C9A.16 (Sulfide:quinone oxidoreductase, mitochondrial)
- zipt-2.1 (Zinc transporter ZIP3)
- ZK1290.5 (putative oxidoreductase ZK1290.5)
- ZK550.6 (putative phytanoyl-CoA dioxygenase)
- zmp-3 (Matrix metalloproteinase-C)
